Organism: Mus musculus
Source: singleCellBase
Tissue: Limb muscle

Markers, PMID 30283141 (1):
- Itgam (integrin alpha M)

Cell type: Myeloid cells, Limb muscle
Subtypes: Monocytes/macrophages
Papers: Single-cell transcriptomics of 20 Mouse organs creates a Tabula Muris
